Curated Gene Ontology annotations of one organism
Evidence codes: ISS sequence or structural similarity

mitochondrial inner membrane (cellular component, GO:0005743)
- MT-CYB (Cytochrome b): located in, ISS

Organism: Sorex cylindricauda
